Organism: Homo sapiens
Source: Harmonizome dataset GDSC Cell Line Gene Expression Profiles
Set type: cell line
Association: gene-cell line associations by differential expression of gene across cell lines
Measurement: gene expression by microarray

High expression (467):
NDUFV1, PPP6R3, IGHMBP2, NDUFS8, EHMT2, PPP2R5D, PPP2R1A, PDCD11, HSF2, DDHD2, FOXE3, RNF5, RPP21, CYP2E1, DVL2, SLC7A10, SEC61A2, ZMYM1, FZD8, CPT1A, CNOT3, DNAJC24, GPRASP1, ZBTB17, SCN11A,
INTS3, PAX6, TAF6, BRF2, DNAJB2, PIAS3, ASIC3, CENPT, THAP3, ELP4, TAF6L, CRTC1, COG4, SMYD5, ZFP64, RAPGEF2, STX12, RCN1, CUEDC2, RUSC1, CROCC, ARHGEF11, GABBR1, CCT3, THBS3,
MAP3K12, LSM1, KMT5B, ACTR1A, TSC2, PPOX, KAT6A, DDX27, RING1, PAFAH1B3, TMF1, UTF1, SPG7, SMG5, FXR2, DAXX, NUDC, TUBGCP4, POLB, DCTN1, ATP9A, UBE4B, ABCA3, SARS2, GPRASP3,
ARNT, LRFN3, CMTR1, GBF1, NR2F2, WIZ, GPS2, IQCE, PRRC2A, CHST10, EXOSC10, PLIN1, LSM2, ABCC10, OGG1, NFKBIL1, RNF123, RFPL1S, USP21, GON4L, PRAF2, MAP1S, DHX16, PEX19, RRP9,
CHKA, PHLPP2, TRIM44, ZNF318, KERA, BICRAL, BAG6, WDR62, ASH2L, DXO, PMVK, MAML1, SF3A1, AP3M2, CTNNBIP1, WDR13, ZSWIM8, YY1AP1, XKR8, NDUFS2, GTF2H4, ERF, RAD52, SGSM2, NOL9,
BAP1, HYAL2, RFX1, TAOK2, IP6K2, VPS72, NELFE, CSE1L, MCOLN1, PLPBP, LAMC3, MSH5, IP6K1, CTTN, SMARCC2, SKIC2, HDAC6, SCAMP3, CNNM1, DNAJC8, DPM1, SCNN1D, CCT7, ZKSCAN7, WRAP53,
SUOX, MAU2, TRO, FKBP4, POLR2A, MYOM1, PPFIA1, MAGOH, EIF4EBP1, LAMB2, RASL10A, CEP164, MED12, UBAP2L, PRCC, GPATCH3, DUOX1, INO80B, CYP2C8, KLHL27, NKAIN1, PI4KB, CHD1L, AGPAT1, TUBGCP2,
CCDC106, ADGRB2, IRS4, PTBP2, SZT2, DYRK1B, PRMT7, GCG, NRBP1, GANAB, ACTN3, PER1, BCL9, CAND2, HGF, SMARCD3, TTC31, ITGA2B, TCEAL4, NCAN, CNKSR2, KCTD13, NME3, ACACB, TIMM22,
MXD4, RXRB, GINS4, RNF40, TEX14, MEN1, MYOT, CACNB3, LHPP, DHX30, ARL3, CHERP, MAN2C1, PARP16, RHOT2, RAD9A, CAD, HAUS5, TBL1X, MMP10, FNTA, CGGBP1, TESMIN, SMG6, PREPL,
PELP1, LRP3, PRUNE1, HBQ1, IDE, TCIRG1, GFOD3P, DTX3, TAF7L, ABCF1, FBXO17, NCDN, DPYSL4, NUP93, MADCAM1, SCAMP5, TMEM161A, CIC, CCDC86, SPATA2, DEDD, SNPH, DPF2, POMT1, TMEM134,
EIF2B4, GLI1, TNPO3, DDB1, ABRAXAS2, PSMD4, VARS1, DDX49, FBL, ZBTB22, DAP3, RERE, DCAF8, FGD1, SIX3, EYA1, LRRC20, ZNF324B, CHST8, MYO9A, BBS4, ZNF14, MAGEL2, MTG1, BMS1,
CHD5, FADD, NDUFB8, NDST2, SUPT5H, PRPF19, MTX1, B4GALT3, POLR1C, INPP5A, ELK1, CD36, SCAMP2, OTUD3, SEMA3D, STAU1, VAMP2, AAAS, WRAP73, WDR46, BOLA1, DNAJC11, LRP5, KLHDC3, TCF7L1,
NELFA, DENND4B, TDRKH, PRR14, FAM89B, REEP2, SSBP3, BRD4, TSPYL2, KDM1A, CSNK2B, CNNM3, CCHCR1, SRF, GOLGA7, PBXIP1, STIP1, ATP1B2, TBL3, MMS19, COIL, ZNF8, VDAC3, CRLF1, UCN,
POLR2I, RNF25, TLL2, RAB11FIP3, COMMD9, TIMM17B, ATXN2, TAF1C, ZNF574, SF3B4, CCS, THAP1, PLA2G4B, TULP3, IQCC, ATP13A1, MRPL9, TSEN34, AIP, SSR2, TEX261, APH1A, ANKRD28, CLIP3, ZNF239,
PCSK1N, CIAPIN1, AKAP8L, TCF12, ARID1A, PTPN9, GPC5, NABP2, ECEL1, P2RY14, PSKH1, PPRC1, SEMA4C, ATP4B, NSD3, GPS1, TNFSF12, SENP3, ABCC8, LIN37, AP5Z1, KAT2A, SATB2, SPMAP2, RHCG,
TTC23, NUDT3, FXYD7, BAHD1, LSG1, MAST3, RBM10, KDM2A, LRRC36, DIP2C, ZNF446, ZNF335, INTS11, IFT140, PTCD1, SLC9A8, TUBG2, PIN1, CUTA, E4F1, RPAP1, MLST8, PAOX, BRF1, TXLNA,
TJAP1, GJA1, ROBO1, LTK, NISCH, CNNM2, GLA, ZNF444, PRPF31, LAMTOR2, OAZ2, S100PBP, SLC25A44, SIKE1, ZNF767P, GSTM1, PFAS, ZNF217, CRNN, ZNF135, ARL4A, DDAH2, EFNB3, ZNF606, SF1,
NPM3, ABCF3, EGLN2, VPS33B, PEX14, ZNF592, RAB35, STX2, HNRNPUL1, NOC4L, CLK2, ADAR, BANP, TRIM45, COG7, ASAP3, PPP1R8, UROS, TRIM37, BCAS3, EFNA4, APLP1, COX15, RAB6B, SNX6,
PRKCSH, PKD1, CLCN6, PRRG3, MAP3K10, NAB2, CACNA1H, GNAT3, ADNP, EPS15L1, SETDB1, SPR, CLASP2, GPATCH4, FJX1, CELSR3, ZNF264

Low expression (152):
APRT, TANK, MTHFS, LRRTM2, MTAP, METAP1, LMBRD1, MLLT3, NFE2L2, DNASE1L1, NUP54, PTBP3, TSHR, TAF1D, ANKRD10, MAGEF1, AMACR, PDLIM5, LARP7, TVP23B, PCNX1, RAB26, ATP1A1, USO1, CTSC,
PIGL, SIK1, SAT1, HCG4, MBNL1, S100A11, UTP3, KLF12, KLF5, MCTP1, OPA3, GADD45A, CDON, FAM120A, XBP1, SDCCAG8, CCNL1, ITPRID2, OXR1, SMARCA2, CAST, BCL2L13, AVIL, RBM7, BCL2,
PSG1, EEA1, CLK1, ZNF750, CD80, FASTKD1, ZNF227, BZW2, ACADM, TRAF2, CCNI, SEC23B, OXNAD1, PDHX, MTHFD2L, MBNL2, USPL1, DCTN4, IL1RAPL2, CD2AP, ARL6IP5, PIK3CA, RAP1GDS1, G3BP2, MAN2A1,
SMU1, GRSF1, MTMR1, TIPARP, PGRMC1, CRH, HERC4, UFM1, CCL16, CYLD, NLRX1, UBXN4, TNIK, GCC2, MBIP, HSPA5, MRPL58, ANKMY1, DCTN6, EPAS1, COPS3, ALDH3B1, TMEM38B, IFFO1, SERINC3,
CHCHD7, P2RY4, GSTA3, CSTF2T, EIF5, ANXA1, MAN1A1, SYPL1, ANXA2P3, SELENOT, EIF4G2, SLC1A5, PDCD10, CLN5, PSMA1, TMEM47, SLC19A2, HPRT1, ELL2, PLP1, EXOC4, RAB14, SIRAL2, FGF2, RC3H2,
SLC16A7, GLS, POU2F3, AGPS, PLAAT2, NCBP1, GBP1, HPSE, TTC19, KRT10, FGL1, AHR, TMEM135, DGKE, TICAM1, JAK2, KTN1, SOD2, CALB1, PKIA, SCFD1, ZBTB20, RANBP1, S100A4, MBTPS2,
CTNNAL1, ICAM1

Gene list: DMS-114
